Structure: larval MP1 neuron
Species: Drosophila melanogaster
Database: Alliance of Genome Resources curated wild-type expression
Description: Interneuron residing slightly anterior and ventral to the posterior commissure in the corner formed by the connectives and the posterior commissure (Bossing and Technau, 1994). Its ipsilateral projection bifurcates in an anterior and posterior branch (which spans up to three neuromeres) that run within the medial sector of the connective. It is a peptidergic neurosecretory cell (Manning et al., 2012).
Identifier: FBbt:00001599
Synonyms: midline precursor 1 cell
Parent terms: is a mesectodermal derivative; is a larval neurosecretory neuron; is a larval interneuron; is a primary interneuron; is a larval peptidergic neuron; is a larval medial midline neuron
Child terms with annotated genes: MP1a neuron (1); MP1b neuron (1)

Genes expressed here (44):
- 5-HT1A (5-hydroxytryptamine (serotonin) receptor 1A): (embryonic stage 17, RNA in situ) PMID:16631157; (embryonic stage 14, RNA in situ) PMID:21558367
- Pdf (Pigment-dispersing factor): (embryonic stage 17, RNA in situ) PMID:16631157
- sNPF-R (short neuropeptide F receptor): (embryonic stage 16, RNA in situ) PMID:23010511; (embryonic stage 17, RNA in situ) PMID:23010511
- ringer (ringmaker): (embryonic stage 15, immunohistochemistry) PMID:27422099; (embryonic stage 14, immunohistochemistry) PMID:27422099; 2 more
- CCHa1-R (CCHamide-1 receptor): (embryonic stage 17, RNA in situ) PMID:23010511; (embryonic stage 16, RNA in situ) PMID:23010511
- Sulf1 (Sulfated): (embryonic stage 13, RNA in situ) PMID:15501232; (embryonic stage 14, RNA in situ) PMID:15501232; 2 more
- CG5854 (uncharacterized protein): (embryonic stage 14, RNA in situ) PMID:15501232; (embryonic stage 13, RNA in situ) PMID:15501232; 2 more
- sli (slit): (embryonic stage 15, in situ reporter) PMID:9106169; (embryonic stage 16, in situ reporter) PMID:9106169; 3 more
- Hey (Hairy/E(spl)-related with YRPW motif): (embryonic stage 11, immunohistochemistry) PMID:20040486
- pita (pita): (embryonic stage 16, RNA in situ) PMID:15501232; (embryonic stage 13, RNA in situ) PMID:15501232; 2 more
- ref(2)P (refractory to sigma P): (embryonic stage 14, RNA in situ) PMID:15501232; (embryonic stage 13, RNA in situ) PMID:15501232; 2 more
- goe (gone early): (embryonic stage 15, RNA in situ) PMID:15501232; (embryonic stage 16, RNA in situ) PMID:15501232; 2 more
- cno (canoe): (embryonic stage 12, immunohistochemistry) PMID:22815517
- cry (cryptochrome): (embryonic stage 17, RNA in situ) PMID:23010511; (embryonic stage 16, RNA in situ) PMID:23010511
- Fas2 (Fasciclin 2): (embryonic stage 13, immunohistochemistry) PMID:1913818; (embryonic stage 13, in situ reporter) PMID:1913818
- kuk (kugelkern): (embryonic stage 16, RNA in situ) PMID:15501232; (embryonic stage 14, RNA in situ) PMID:15501232; 2 more
- HGTX (HGTX): (embryonic stage 16, RNA in situ) PMID:15501232; (embryonic stage 13, RNA in situ) PMID:16631157; 4 more
- run (runt): (embryonic stage 17, immunohistochemistry) PMID:16631157; (embryonic stage 13, immunohistochemistry) PMID:16631157; 1 more
- Idua (alpha-L-iduronidase): (embryonic stage 17, RNA in situ) PMID:16631157; (embryonic stage 13, RNA in situ) PMID:16631157
- hb (hunchback): (embryonic stage 11, immunohistochemistry) PMID:16631157; (embryonic stage 13, immunohistochemistry) PMID:16631157
- nub (nubbin): (embryonic stage 13, RNA in situ) PMID:16631157; (embryonic stage 11, RNA in situ) PMID:16631157
- ftz (fushi tarazu): (embryonic stage 10, immunohistochemistry) PMID:2892267; (embryonic stage 11, immunohistochemistry) PMID:2892267; 1 more
- cyc (cycle): (embryonic stage 15, RNA in situ) PMID:15501232; (embryonic stage 14, RNA in situ) PMID:15501232; 2 more
- futsch (futsch): (embryonic stage, protein expression) PMID:11793359
- odd (odd skipped): (embryonic stage 17, RNA in situ) PMID:16631157; (embryonic stage 14, RNA in situ) PMID:15501232; 7 more
- pdm2 (POU domain protein 2): (embryonic stage 11, RNA in situ) PMID:16631157; (embryonic stage 13, RNA in situ) PMID:16631157; 4 more
- dve (defective proventriculus): (embryonic stage 16, RNA in situ) PMID:15501232; (embryonic stage 14, RNA in situ) PMID:15501232; 2 more
- NLaz (Neural Lazarillo): (embryonic stage 15, RNA in situ) PMID:10949044
- Nplp1 (Neuropeptide-like precursor 1): (embryonic stage 16, RNA in situ) PMID:23010511; (embryonic stage 17, RNA in situ) PMID:23010511
- fkh (fork head): (embryonic stage 17, RNA in situ) PMID:16631157; (embryonic stage 13, RNA in situ) PMID:16631157
- nerfin-1 (nervous fingers 1): (embryonic stage 14, RNA in situ) PMID:15501232; (embryonic stage 16, RNA in situ) PMID:15501232; 2 more
- elav (embryonic lethal abnormal vision): (embryonic stage 17, immunohistochemistry) PMID:16631157; (embryonic stage 13, immunohistochemistry) PMID:16631157; 1 more
- zfh1 (Zn finger homeodomain 1): (embryonic stage 11, RNA in situ) PMID:16631157
- l(1)sc (lethal of scute): (embryonic stage 11, immunohistochemistry) PMID:21558367
- kn (knot): (embryonic stage 16, in situ reporter) PMID:23063363
- CycE (Cyclin E): (embryonic stage 16, RNA in situ) PMID:15501232; (embryonic stage 15, RNA in situ) PMID:15501232; 2 more
- robo1 (roundabout 1): (embryonic stage 12, immunohistochemistry) PMID:9458045; (embryonic stage 13, immunohistochemistry) PMID:9458045; 4 more
- tap (target of Poxn): (embryonic stage 15, RNA in situ) PMID:15501232; (embryonic stage 16, RNA in situ) PMID:15501232; 2 more
- pros (prospero): (embryonic stage 11, immunohistochemistry) PMID:16631157
- wor (worniu): (embryonic stage 11, RNA in situ) PMID:16631157; (embryonic stage 13, RNA in situ) PMID:15501232; 3 more
- NetB (Netrin-B): (embryonic stage 14, RNA in situ) PMID:8780645
- Traf4 (TNF-receptor-associated factor 4): (embryonic stage 14, RNA in situ) PMID:15501232; (embryonic stage 13, RNA in situ) PMID:15501232; 2 more
- spdo (sanpodo): (embryonic stage 11, immunohistochemistry) PMID:16631157
- ac (achaete): (embryonic stage 16, immunohistochemistry) PMID:21558367; (embryonic stage 15, immunohistochemistry) PMID:21558367; 6 more
